# peptide hormone receptor binding

Organism: Homo sapiens
Source: Gene Ontology annotations
Aspect: molecular function
Evidence codes: IBA biological aspect of ancestor; IDA direct assay; IEA electronic annotation; IMP mutant phenotype; IPI physical interaction

Binding to a receptor for a peptide hormone.

Genes annotated directly (6):
- GHRH (growth hormone releasing hormone): enables, IBA
- ADCYAP1 (adenylate cyclase activating polypeptide 1): enables, IDA PMID:11175907; IPI with ADCYAP1R1 PMID:17470806; IBA
- VIP (vasoactive intestinal peptide): enables, IPI with VIPR1 PMID:8390245; IBA
- PTH (parathyroid hormone): enables, IMP (has input PTH1R) PMID:11604398; IDA PMID:19674967; IEA
- PTHLH (parathyroid hormone like hormone): enables, IDA PMID:19674967; IBA
- CCK (cholecystokinin): enables, IPI with CCKBR PMID:7681836

Genes annotated directly: enables, IEA (5):
- FYN (FYN proto-oncogene, Src family tyrosine kinase)
- GRIA1 (glutamate ionotropic receptor AMPA type subunit 1)
- JAK2 (Janus kinase 2)
- LEP (leptin)
- PTPN11 (protein tyrosine phosphatase non-receptor type 11)

Further genes annotated to more specific terms (10):
CRH GNAO1 GNRH1 GNRH2 GPHA2 GPHB5 PSMC5 UCN UCN2 UCN3

Identifier: GO:0051428
Synonyms: polypeptide hormone receptor binding
Parent terms: is a hormone receptor binding
Child terms with annotated genes: gonadotropin-releasing hormone receptor binding (2); thyrotropin-releasing hormone receptor binding (3); corticotropin-releasing hormone receptor binding (5)
